# gga-miR-12232-5p

Organism: Gallus gallus
Source: miRDB v6.0
Method: targets predicted by MirTarget, scored from 50 to 100; a score above 80 is most likely real

Predicted targets, score 80 to 90 (176):
ABCG1, ABTB1, ACAD9, ACOX1, ADA, AHCY, ALDH1A2, ANGEL1, ANKMY2, APBB2, ARHGEF18, ARL1, ARMC2, ARPC2, ASCL4, ATAD2, ATP23, ATXN2, AUH, BIK, BRD3, BST1, C17orf75, CA8, CALCOCO2,
CASC4, CCDC13, CCDC28A, CD80, CDCP1, CENPU, CHN2, CNKSR2, CRKL, CTBS, CYBC1, DCAF12L2, DENR, DIPK1C, DKK2, DLG1, DPM1, DTWD2, EHD4, EIF5B, ELK4, EML5, EPHA4, EPYC, ERCC8,
ETF1, ETNK1, FAM171B, FKBP14, FRMD1, G3BP1, GAB3, GABBR2, GANC, GATAD2A, GGT5, GNA13, GOLIM4, GPSM1, GTF2F2, GUCY1A2, HHAT, HIP1R, IKZF3, INO80D, INSYN2B, IPCEF1, ISM2, ITGA6, JAM3,
KAT14, KAZN, KCNA6, KIF5C, LARP7, LGI2, LGR4, LMOD3, LOC419250, LPIN2, LRRC40, LYSMD2, MAN1A1, MAP3K9, MAPK8, MATCAP2, MCU, MEF2A, METAP1, MLXIP, MPZL2, MTR, MTRF1L, MTUS1, MXD4,
MYORG, NOX4, OSBPL5, PAIP2B, PAQR3, PCMT1, PFKFB2, PHAX, PIP5K1C, PLA2G6, PLEKHB2, PPP1R13B, PREX1, PSD3, PTPN2, PXDN, RAB12, RAB35, RAP2A, RAPGEF1, RCBTB2, REEP2, RERG, RHOU, RNF150,
SBNO1, SCARI82, SCFD2, SDF2L1, SEMA5A, SEMA5B, SERPINH1, SHISA5, SIPA1L2, SMNDC1, SMURF1, SMYD3, SORL1, SOWAHC, SPATS2L, SREK1IP1, SUCLG2, SUGT1, SVIP, SYNGAP1, SYT14, TBCK, TFAP2B, TFIP11, TJP1,
TMEM168, TMEM184C, TMEM255A, TMEM45A, TMEM80, TOLLIP, TRABD, TRIM23, TSHZ2, TSLIG3A, TTLL7, TUBGCP4, UBAP1, UBASH3B, UBE4B, UBFD1, UBXN2A, UNC119, VASH1, VSTM2A, WDR37, YIPF5, ZBTB46, ZCCHC10, ZFYVE21,
ZMAT2

Predicted targets, score 90 to 100 (85):
PRKCB, BTBD3, COLGALT2, CD200R1B, SULF1, LOC100857659, CPEB4, KIF11, SLC1A1, CEP128, CFAP90, BTRC, SOCS4, TPK1, GABRB3, KCNQ3, EIF2B3, PANK2, BAZ1B, MYLK3, STN1, CDK6, ZFAND6, CDK12, FXR1,
TM2D2, ASH1L, LDLRAP1, LPP, CHST3, LIN7C, EGLN1, USP38, KIF21A, XKR6, IQCE, BEND4, NANS, ADPRHL2, K123, PPP2R3A, LZTS1, HEYL, METTL8, CHDH, DOCK5, FAM76B, PLEKHM3, CPD, JMY,
SYNE3, FBXO25, TRPM1, NAPG, USP9, ARHGAP17, PTCHD1, TRPC5, KANSL3, UGCG, PTPRT, TUBGCP3, PICALM, SCARF2, CNOT2, ETV1, SLC19A2, SMPDL3A, PPP4R3A, DCUN1D4, FIGN, KHDC4, HACD2, MASP1, PPM1L,
SKI, DST, ASAP2, GAS7, MARVELD2, KIF2A, WDFY2, RGS6, NT5C2, PRELID3A

Transcript models since retired from RefSeq, score 80 or more (150):
XM_001235109, XM_004934760, XM_004934761, XM_004935234, XM_004935235, XM_004935236, XM_004935338, XM_004935339, XM_004937283, XM_004937284, XM_004937722, XM_004937723, XM_004937725, XM_004937731, XM_004940500, XM_004940501, XM_004940502, XM_004940505, XM_004940506, XM_004940510, XM_004945256, XM_004946986, XM_004946990, XM_004946993, XM_015275362,
XM_015275457, XM_015275686, XM_015275687, XM_015275797, XM_015275798, XM_015275800, XM_015275832, XM_015276421, XM_015276428, XM_015276578, XM_015276814, XM_015276816, XM_015277328, XM_015277329, XM_015277444, XM_015277519, XM_015277594, XM_015278667, XM_015278976, XM_015278977, XM_015278979, XM_015278981, XM_015278982, XM_015278983, XM_015278985,
XM_015279424, XM_015279742, XM_015279744, XM_015279745, XM_015279746, XM_015279747, XM_015279748, XM_015279749, XM_015279750, XM_015279751, XM_015279752, XM_015279801, XM_015279802, XM_015280040, XM_015280734, XM_015280738, XM_015280742, XM_015280746, XM_015280966, XM_015280967, XM_015283526, XM_015283527, XM_015283534, XM_015283854, XM_015283857,
XM_015283859, XM_015283860, XM_015284110, XM_015284111, XM_015284113, XM_015284116, XM_015284394, XM_015284396, XM_015284397, XM_015284398, XM_015284909, XM_015284937, XM_015284938, XM_015284939, XM_015284940, XM_015284941, XM_015284942, XM_015284974, XM_015284975, XM_015285516, XM_015285520, XM_015286169, XM_015286648, XM_015286672, XM_015286890,
XM_015287395, XM_015287398, XM_015287524, XM_015287841, XM_015288288, XM_015288644, XM_015288721, XM_015288794, XM_015288799, XM_015288805, XM_015288813, XM_015289642, XM_015289693, XM_015289879, XM_015290549, XM_015291435, XM_015291436, XM_015291438, XM_015291439, XM_015291440, XM_015291599, XM_015292067, XM_015292919, XM_015293043, XM_015293331,
XM_015293332, XM_015293465, XM_015294376, XM_015295215, XM_015295220, XM_015295788, XM_015296374, XM_015296375, XM_015296607, XM_015296610, XM_015296612, XM_015296783, XM_015296784, XM_015296785, XM_015296786, XM_015296788, XM_015297322, XM_015297961, XM_015298349, XM_015299730, XM_015299763, XM_015300041, XM_415936, XM_417344, XM_423809
